Organism: Homo sapiens
Source: UniBind robust binding sites (part 2 of 4)
Method: ChIP-seq peaks with a well-placed motif match, within 1000 bases of a transcription start site; from most of the collection's experiments

Genes with a site, most supported first, continued:
CFAP58-DT, SHOC2, BBIP1, TCF7L2, CASP7, PRLHR, ENSG00000271343, INPP5F, PLEKHA1, CUZD1, AL589787.2, DOCK1, PTPRE, CALY, FUOM, ENSG00000255533, IFITM2, ENSG00000288681, IFITM3, PKP3, RNH1, LMNTD2-AS1, IGF2, AC109309.1, TRIM5,
FHIP1B, CNGA4, ARFIP2, TIMM10B, ENSG00000283977, OLFML1, AC107884.2, CASC23, DENND2B, LOC101928008, ENSG00000254554, IRAG1, EIF4G2, ZBED5, ZBED5-AS1, GALNT18, ENSG00000212789, LDHA, E2F8, ENSG00000254456, MUC15, LGR4, LGR4-AS1, BDNF, DEPDC7,
PDHX, APIP, PAMR1, AC010768.4, DGKZ, ATG13, HARBI1, PTPMT1, PTPRJ, CNOT12, MIR130AHG, WARS1P1, PATL1, AP000640.1, TMEM138, CYB561A3, SAXO4, GANAB, SNORA57, CSKMT, ENSG00000255432, C11orf98, NXF1, CHRM1-AS1, MACROD1,
PRDX5, TRMT112, AP005273.1, AP000769.6, TALAM1, ENSG00000279093, OVOL1, CST6, MRPL11, BBS1, MIR3163, SSH3, AIP, ALDH3B1, PPFIA1, CLPB, P2RY6, PLEKHB1, PGM2L1, AP001372.1, LIPT2, LIPT2-AS1, AP003119.1, ACER3, RSF1,
AP000893.2, SYTL2, RNU6-560P, ENSG00000254699, HEPHL1, ENSG00000288789, ENSG00000213368, ENSG00000245552, CEP57, MTMR2, LINC02719, CWF19L2, ELMOD1, CUL5, AP003307.1, HOATZ, DLAT, ENSG00000213234, ENSG00000254851, ATP5MG, ENSG00000285827, KMT2A, AP001267.2, PHLDB1, LOC124900316,
UBASH3B, GRAMD1B, HEPACAM, STT3A, FOXRED1, SRPRA, LINC02725, APLP2, NTM-AS3, LINC02743, SLC6A13, RNU4ATAC16P, RAD52, ENSG00000256721, FOXM1, RHNO1, DYRK4, PLEKHG6, ENSG00000255966, CHD4, ATN1, LPCAT3, RIMKLB, TMEM52B, LINC01252,
RNU7-60P, CREBL2, H4C16, H2AJ, ENSG00000289909, EPS8, ETNK1, ETNK1-DT, BHLHE41, SSPN-AS1, MED21, STK38L, PTHLH, ENSG00000256843, FGD4, AC087588.2, ALG10, SLC38A4-AS1, SLC48A1, PFKM, ADCY6, ADCY6-DT, KMT2D, DNAJC22, PRPF40B,
NCKAP5L, BCDIN3D-AS1, ENSG00000289695, DAZAP2, SLC4A8, GALNT6, KRT80, KRT86, KRT5, HOXC13-AS, HOXC9, HOXC4, ENSG00000273046, LINC02381, NFE2, CDK2, AC025162.1, RAB5B, ERBB3, RNF41, STAT2, TIMELESS, TSPAN31, CYP27B1, SLC16A7,
MON2, PPM1H, XPOT, RASSF3, RASSF3-AS1, TBC1D30, LINC02454, SAXO6, ENSG00000289595, MYRFL, LGR5, ZFC3H1, THAP2, AC011601.1, ENSG00000257497, PHLDA1, LNCOG, OSBPL8, ENSG00000257526, ENSG00000257894, METTL25, CCDC59, ENSG00000258358, RASSF9, KITLG,
LOC105369885, ENSG00000257512, NUDT4, ENSG00000257252, SOCS2, VEZT, FGD6, TMPO, TMPO-AS1, ACTR6, ENSG00000257489, GOLGA2P5, ANO4, DRAM1, AC084364.3, SLC41A2, POLR3B, TMEM263, TMEM263-DT, SART3, AC087893.2, AC084876.1, SH2B3, MED13L, SPRING1,
SRRM4, DYNLL1, NRAV, CABP1, CABP1-DT, UNC119B, SPPL3, ENSG00000286493, ENSG00000279001, KDM2B, ENSG00000256742, SETD1B, LINC01089, CLIP1, PITPNM2, AC145423.2, ENSG00000178882, UBC, MIR5188, PUS1, MPHOSPH8, GJA3, ENSG00000279135, XPO4, MIPEPP3,
LOC101928764, LOC105370122, USP12, FLT3, AL354674.1, ENSG00000236094, FRY, STARD13-AS, AL139383.1, SPART-AS1, SPART, SERTM1, ENSG00000215483, AKAP11, TSC22D1, LINC01198, AL138686.1, FNDC3A, AL161421.1, CAB39L, TRIM13, MIR3613, ENSG00000278630, RNU7-88P, TDRD3,
DACH1, COMMD6, MYCBP2, LOC127898562, SPRY2, ENSG00000233211, DOCK9, TM9SF2, ENSG00000203441, CLYBL, ZIC2, ENSG00000227248, AL161431.1, NAXD, NAXD-AS1, CARS2, PRECSIT, AL442128.2, F7, RASA3, APEX1, ENSG00000259060, EGILA, METTL17, TRAV36DV7,
CARMIL3, TM9SF1, ENSG00000288820, TGM1, NFATC4, PRKD1, ENSG00000287142, ENSG00000289111, ENSG00000289903, TRAPPC6B, FBXO33, LOC105370460, ENSG00000286099, ENSG00000258998, FKBP3, LOC100422641, DNAAF2, ENSG00000214900, MAP4K5, ENSG00000258711, RNU6-1291P, CNIH1, SAMD4A, RPL7AP4, PSMA3,
LINC00216, ARID4A, L3HYPDH, TRMT5, SLC38A6, LINC03033, LINC01303, MIR548H1, ENSG00000259160, SPTB, ENSG00000288779, CHURC1-FNTB, CHURC1, LINC02324, ARG2, VTI1B, ENSG00000274666, ENSG00000258623, AL133313.1, ZFP36L1, ACTN1, ACTN1-DT, GALNT16, AL359317.1, PLEKHD1,
AL157996.2, ADAM21, SYNJ2BP, SYNJ2BP-COX16, ZFYVE1, ZNF410, LTBP2, TTLL5, ERG28, VASH1, ENSG00000258569, ENSG00000288762, ENSG00000289347, AC007375.3, TMEM63C, TSHR, GALC, RNU6-835P, HISLA, FOXN3, ENSG00000275198, TTC7B-AS1, GPR68, AL135818.1, TRIP11,
RIN3, OTUB2, IFI27, SERPINA12, TNFAIP2, ENSG00000259717, EIF5, ENSG00000291313, CKB, ENSG00000258851, PPP1R13B, PPP1R13B-DT, MIR203A, MIR203B, LOC124903398, BTBD6, BRF1, FAN1, SCG5-AS1, GREM1, KATNBL1, BMF, BAHD1, CHAC1, RPAP1,
SPTBN5, TMEM62, MAPDA, LCMT2, EIF3J, EIF3J-DT, AC009996.1, PATL2, B2M, AC051619.8, ENSG00000259354, ENSG00000259773, TIPE3, LYSMD2, TMOD2, GNB5, ENSG00000259577, MYO5A, RAB27A, AC018926.1, DNAAF4, DNAAF4-CCPG1, PYGO1, ENSG00000285805, CGNL1,
AC025271.3, SLTM, AC103740.2, RASL12, CLPX, RNU5B-1, IGDCC3, AC011939.3, SMASR, SKOR1-AS1, AC021818.1, CT62, MYO9A-AS1, GRAMD2A, ARIH1, ENSG00000261423, NEO1, NPTN, EDC3, CSK, MIR4513, MPI, PPCDC, SCAPER, IDH3A,
MEX3B, AP3B2, PDE8A, ISG20, ABHD2, AC013565.3, ENSG00000279708, TICRR, ZNF710-AS1, IQGAP1, LOC105370969, UNC45A, ENSG00000289066, FAM174B, RGMA, AC012409.1, NR2F2, NR2F2-AS1, LYSMD4, AXIN1, DECR2, AL023881.1, AC009041.1, SSTR5, SSTR5-AS1,
ENSG00000259910, TPSP2, BAIAP3, CLCN7, NHERF2, RAB26, AC009065.7, ECI1, NTN3, ENSG00000259784, CEMP1, MIR3178, KREMEN2, AC004233.3, TNFRSF12A, CLDN6, LOC124900372, GLIS2, C16orf96, USP7-AS1, AC027277.2, ENSG00000262703, TXNDC11, ENSG00000262420, MIR193B,
PARN, NDE1, MARF1, MIR484, TMC7, TMC5, AC130456.4, GDE1, ACSM1, IGSF6, CDR2, CDR2-DT, SCNN1G, ENSG00000260247, TNRC6A, KIF22, AC009133.4, MVP, HIRIP3, INO80E, LOC112694756, ALDOA, AC093512.1, GDPD3, ORAI3,
ENSG00000261487, SETD1A, AC135048.3, VKORC1, ENSG00000255439, AC009088.3, PHKB, ITFG1, LINC02192, SIAH1, AKTIP, AC106742.1, LPCAT2, DOK4, CCDC102A, MATCAP1, AC027682.6, CTRL, HAS3, NFAT5, MIR1538, NOB1, AARS1, DDX19B, LOC102723786,
ENSG00000279592, ZNRF1, CFDP1, AC009163.7, MIR7854, MIR5093, LINC01082, ENSG00000289423, LOC101928708, ENSG00000260443, BANP, IL17C, ANKRD11-AS2, RNU6-430P, ENSG00000197912, RPL13, ENSG00000200084, SPIRE2, ENSG00000263017, MYO1C, DPH1, ENSG00000279040, SMG6, SRR, TSR1,
ENSG00000289388, PAFAH1B1, RAP1GAP2-AS1, SMTNL2, GLTPD2, MIS12, PITPNM3, SLC13A5, ENSG00000215067, RNASEK, ACADVL, DLG4, SLC2A4, SOX15, SHBG, FXR2, EFNB3, TMEM88, RNF227, AC129492.2, BORCS6, AURKB, NDEL1, MYH10, MFSD6L,
SCO1, ADPRM, ENSG00000230647, AC104024.3, RAI1, SHMT1, SACK1G, ENSG00000262681, LOC124903956, RAB34, RPL23A, CORO6, AC104564.2, BLMH, ENSG00000263435, TMEM132E, TMEM132E-DT, RAD51D, DUSP14, ARHGAP23, PCGF2, PLXDC1, MIR6884, THRA, LOC105371773,
KRTAP3-1, KRT13, JUP, STAT3, ATP6V0A1, CNTD1, COA3, RPL27, MIR6784, HEXIM2, ENSG00000224505, ARHGAP27, ENSG00000244649, LINC03057, ENSG00000251461, ENSG00000249406, CACNA1G, SPAG9, DGKE, C17orf67, LOC101927557, VEZF1, DYNLL2, DYNLL2-DT, SUPT4H1,
RAD51C, TEX14, IGBP1C, HEATR6, ENSG00000267416, PPM1D, MAP3K3, TEX2, SMURF2, ENSG00000279361, KPNA2, ARSG, AC097641.2, GPRC5C, NHERF1, ENSG00000266036, MIR3615, ARMC7, NT5C, ENSG00000279035, CASKIN2, TSEN54, SAP30BP-AS1, GALK1, ACOX1,
TEN1, TEN1-CDK3, AC015802.5, SNHG16, AC015802.4, SNORD1B, SNORD1A, LOC105274304, AC005837.4, MFSD11, SRSF2, PGS1, LINC01979, ENSG00000213128, LOC124904076, ENSG00000185168, MIR4740, AC145207.2, DUS1L, AC130371.2, EMILIN2, ENSG00000289061, LINC00667, ENSG00000264575, AP001496.2,
AP005202.1, ENSG00000266708, NDUFV2, ENSG00000265257, ENSG00000288939, ANKRD12, NDUFV2-AS1, TWSG1, TWSG1-DT, AP001033.3, IMPA2, PRELID3A, AP005482.3, AC011731.1, TTC39C, SS18, AC090206.1, ASXL3, ENSG00000267642, ZSCAN30, INO80C, ENSG00000267140, ENSG00000289891, ARK2N, ARK2C,
ENSG00000267764, ENSG00000266905, CXXC1, MRO, MEX3C, MBD2, AC027584.1, LINC01416, FECH, RELCH, PIGN, BCL2, KDSR, KDSR-DT, TMX3, SOCS6, ENSG00000265946, CYB5A, AC103808.1, CTDP1, CTDP1-DT, AC068473.5, TXNL4A, PTBP1, CBARP,
ENSG00000267778, RPS15P9, ADAMTSL5, GADD45B, ZBTB7A, UBXN6, AC011498.1, TIPE1, KDM4B, CRB3, MIR6791, VAV1, AC022146.2, CD320, NFILZ, ZNF426, ZNF426-DT, MIR4322, ICAM5, PRKCSH, ODAD3, ENSG00000289985, ZNF44, TRIR, GET3,
AC018761.2, DNASE2, AC020934.2, RAD23A, ENSG00000279044, CYP4F8, AC093072.1, TPM4, EPS15L1, ENSG00000269095, BABAM1, ENSG00000269307, UNC13A, KCNN1, ENSG00000273654, LSM4, KLHL26, ZNF254, AC092279.1, AC010511.1, AC005381.1, LINC00906, PLEKHF1, CCNE1, AC008738.6,
PEPD, LSM14A, ZNF792, LINC01531, ALKBH6, ENSG00000248101, LOC101927572, ZNF567, ENSG00000225975, ZNF829, ZNF568, ZNF573, ENSG00000267422, SIPA1L3, WDR87, MAP4K1, EIF3K, ACP7, DYRK1B, PLD3, PHLDB3, ZNF223, ZNF226, AC138470.2, ENSG00000224366,
ENSG00000236807, LOC124900431, VASP, EML2, MIR330, LOC93429, IGFL2-AS1, ENSG00000269014, NPAS1, CCDC9, AC008532.1, INAFM1, GRWD1, SEC1P, AC011450.1, SLC17A7, FCGRT, KCNC3, POLD1, KLK1, KLK6, AC011483.1, ENSG00000269403, ZNF649, ZNF701,
ENSG00000269842, PRKCG, ENSG00000224579, RDH13, PPP1R12C, AC010327.8, SYT5, ZNF865, AC008735.1, ZSCAN5A, AC006116.9, ZNF542P, ZNF211, TPRG1LP1, LOC105373346, TMEM18-DT, ENSG00000290112, AC108488.1, ENSG00000230515, LOC101929510, MBOAT2, ENSG00000290023, IAH1, LOC105373418, GRHL1,
LOC105373422, AC130710.1, LINC01376, MIR4757, SLC7A15P, SF3B6, PFN4, NCOA1, AC012073.1, DTNB, ASXL2, RAB10, SUPT7L, SLC4A1AP, CLIP4, TTC27, CYP1B1-AS1, ENSG00000235586, COX7A2L, MTA3, PREPL, CAMKMT, LINC01833, ENSG00000274547, ENSG00000276670,
ENSG00000228481, RN7SL817P, ENSG00000239332, TTC7A, CALM2, ENSG00000273269, MSH6, PSME4, ENSG00000289065, SPTBN1, ENSG00000228590, AC007381.2, BCL11A, PUS10, PEX13, CCT4, MDH1, WDPCP, CEP68, LINC02245, LINC03050, ENSG00000226819, MEIS1, ETAA1, CNRIP1,
ENSG00000283586, SNRPG, TIMCC, AC022201.2, TGFA, ZNF638, EXOC6B, PRADC1, MOB1A, AUP1, HTRA2, DOK1, LOXL3, EVA1A, AC062037.3, PARTICL, TMEM150A, CD8A, EIF2AK3-DT, LINC03052, ENSG00000291126, FAM178B, AC092675.1, REV1, AC016738.1,
ENSG00000281162, IL1R1, ENSG00000235319, TSLIG2, ENSG00000272994, FHL2, ST6GAL2, LIMS1, BUB1, LOC105373554, ACOXL-AS1, FBLN7, TTL, AC012442.1, ENSG00000231747, PAX8-AS1, TMEM37, AC073257.2, AC010976.1, VMA22, IMP4, SMPD4BP, MZT2A, LYPD1, CXCR4,
ENSG00000289974, ENSG00000232238, AC104777.1, AC097448.1, ARL5A, ARL6IP6, PRPF40A, KCNJ3, AC061961.1, ACVR1, ENSG00000230918, ENSG00000224490, CERS6, SSB, SP5, LINC01124, GAD1, AC007405.2, METTL8, METAP1D, DLX2, DLX2-DT, MAP3K20, OSBPL6, PRKRA,
PJVK, NCKAP1, ENSG00000237877, ZC3H15, FAM171B, ENSG00000235616, MYO1B, ANKRD44, PLCL1, ENSG00000291279, PPIL3, STRADB, TRAK2, TMEM237, AC007279.2, ALS2, AC069148.1, FZD7, AC064836.3, BMPR2, NBEAL1, CMKLR2, ENSG00000237892, ENSG00000229647, ENSG00000223433,
RPL9P14, MAP2, LINC00607, TNS1, CTDSP1, RN7SKP38, NHEJ1, TUBA4A, TUBA4B, RESP18, SPEG, ENSG00000227432, FARSB, MOGAT1, IRS1, AC010735.2, ITM2C, GPR55, EFHD1, ENSG00000237126, MIR6811, ASB1, C20orf96, NRSN2-AS1, RAD21L1,
TGM6, ZNF343, ENSG00000256566, ATRN, PRND, RASSF2, ENSG00000225640, SNAP25, SNAP25-AS1, LOC128706665, MKKS, SLX4IP, AL158042.1, LINC00261, NXT1, ENSG00000234832, CST3, SYNDIG1, ABHD12, ENSG00000236542, RNU6-384P, AL110115.2, ID1, XKR7, BPIFB9P,
SNTA1, AL031668.1, EIF2S2, MAP1LC3A, MYH7B, GSS, MMP24OS, CPNE1, RBM12, TGIF2-RAB5IF, SACK1D, AL035251.1, TOP1, PLCG1, PLCG1-AS1, ZHX3, LINC01260, TOMM34, MATN4, AL021578.1, SDC4, PIGT, SLC13A3, LOC100131496, AL031666.3,
RNU6-563P, ARFGEF2, B4GALT5, RIPOR3, ENSG00000287886, ENSG00000124097, VAPB, CTSZ, MIR3195, COL9A3, TCFL5, DIDO1, FNDC11, RTEL1-TNFRSF6B, SOX18, ASMER1, MIR99AHG, ADAMTS1, RWDD2B, ENSG00000236056, ENSG00000237945, LINC01426, AP001407.1, B3GALT5, B3GALT5-AS1,
PCP4, FAM3B, PRDM15, ZNF295-AS1, SLC37A1, TRAPPC10, SLC19A1, MCM3AP, YBEY, S100B, HDHD5, BCL2L13, DGCR5, AC004471.1, ENSG00000260924, ENSG00000289481, AC000082.1, ARVCF, TANGO2, RTN4R, LOC107985532, PPM1F, ENSG00000224086, TOP3B, DERL3,
SUSD2, KIAA1671, TPST2, CHEK2, Z93930.3, RHBDD3, EWSR1, TBC1D10A, GAL3ST1, OSBP2, SMTN, PATZ1, RFPL2, SLC5A4-AS1, CSF2RB, CBX6, APOBEC3B, SLC25A17, ACO2, CSDC2, LOC105373044, TCF20, ENSG00000182057, LINC01315, PNPLA3,
PPARA, TRMU, LOC124905143, ALG12, CRELD2, SYCE3, CHKB, CHKB-DT, EDEM1, AC026202.3, RAD18, VHL, HRH1, VGLL4, PPARG, RAF1, ENSG00000290072, TMEM40, IQSEC1, ENSG00000290044, FGD5-AS1, DPH3, OXNAD1, TBC1D5, SATB1,
ENSG00000228956, SLC4A7, LINC01985, KLHL25P1, GADL1, STT3B, ENSG00000288926, TRANK1, GOLGA4, GOLGA4-AS1, PLCD1, XIRP1, ZNF620, CCK, AC018358.1, ENSG00000232354, CXCR6, ENSG00000288703, CRIPTO, NBEAL2, ELP6, DHX30, RPS27P30, CDC25A, PLXNB1,
SLC26A6, P4HTM, LOC124909376, NDUFAF3, DALRD3, GPX1, AMT, RN7SL217P, HYAL2, TEX264, LOC124906237, IQCF5, ABHD14B, ACY1, TNNC1, ENSG00000243696, MUSTN1, ERC2, ARF4, DNASE1L3, KBTBD8, AC020655.1, ENSG00000270562, LINC00877, CADM2,
RPS18P6, AC129803.1, ADGRG7, ALCAM, DPPA2, ENSG00000244561, ENSG00000242770, LRRC58, BTNL12P, ADCY5, KALRN, ENSG00000244286, ALDH1L1, AC063919.1, SEC61A1, RUVBL1-AS1, AC097105.1, RNU6-726P, NUDT16L2P, NUDT16-DT, AC010207.1, PPP2R3A, STAG1, STAG1-DT, EEF1A1P25,
TFDP2, DIPK2A, HLTF, HLTF-AS1, CP, WWTR1, WWTR1-AS1, ENSG00000244541, SERP1, EIF2A, CCNL1, PTX3, C3orf80, IL12A-AS1, IFT80, SMC4, B3GALNT1, PHC3, FNDC3B, NCEH1, AC108667.2, ECT2, ENSG00000226779, LINC00501, LOC124906348,
SOX2-OT, KLHL6-AS1, HTR3E, DVL3, VWA5B2, EIF4G1, SENP2, TPRG1, ENSG00000234076, CLDN16, OPA1, EEF1A1P23, ENSG00000289385, HES1, ENSG00000231770, SDHAP2, MELTF, AC128709.1, FGFRL1, CTBP1, DOK7, AC104825.1, ENSG00000287778, RAB28, ENSG00000250634,
ZBED11, ENSG00000288606, PROM1, ATP5MGP3, PI4K2B, SEPSECS, ENSG00000281501, PGM2, WDR19, ENSG00000249207, RNU7-11P, ENSG00000287182, LIMCH1, AC108050.1, ENSG00000249216, GABRB1, CORIN, TXK, USP46, USP46-DT, ENSG00000251105, PDGFRA, KIT, SRD5A3, ENSG00000288695,
NMU, LINC02380, TMPRSS11F, MOB1B, MOB1B-AS1, ANKRD17, MTHFD2L, AC093677.2, SHROOM3, ENSG00000248128, LOC101928893, BMP2K, BMP2K-DT, ENSG00000284516, SCD5, LIN54, COQ2, ATOH1, MTTP, TRMT10A, DDIT4L, DDIT4L-AS1, AC097459.1, NFKB1, AF213884.3,
ENSG00000248740, DKK2, SGMS2, OSTC, LOC105377366, AC106892.1, TRAM1L1, ENSG00000250938, FAT4, AC078850.2, ENSG00000289243, ENSG00000280352, ENSG00000248397, MGST2, CLGN, INPP4B, MIR3139, SMAD1, FBXW7, FHDC1, ENSG00000287642, TRIM2, ENSG00000288637, MND1, TLR2,
FGA, ENSG00000280284, PDGFC, GLRB, GASK1B-AS1, RXFP1, PPID, PALLD, AC080188.1, SH3RF1, AC079768.4, GALNT7-DT, GPM6A, AGA-DT, DCTD, FAT1, CLPTM1L, ENSG00000286388, AC112176.1, RN7SKP73, ICE1, ICE1-DT, ATPSCKMT, DAP, DAP-DT,
MYO10, AC026785.3, NPR3, AC034223.1, ADAMTS12, PRLR, NIPBL, NIPBL-DT, PRKAA1, ENSG00000288911, RPL37, ENSG00000248668, AC034222.2, FBXO4, AC008945.2, PARP8, ENSG00000289056, PELO, ITGA1, MOCS2, MOCS2-DT, ENSG00000280159, ENSG00000287367, SLC38A9, ENSG00000248727,
GPBP1, ENSG00000289152, ENSG00000288936, LINC03152, SREK1, AC025442.1, PIK3R1, OCLN, AC008972.1, ENSG00000271714, ENSG00000289535, ZBED3, ZBED3-AS1, PDE8B, HOMER1, AC026726.1, MEF2C, AC123595.1, AC123595.2, LUCAT1, CCT7P2, AC008840.1, AC009126.1, RGMB, RGMB-AS1,
SLC25A46, TSLP, NREP, DCP2, KCNN2, TRIM36, HSD17B4, CSNK1G3, ENSG00000288766, ZNF608, SLC27A6, ENSG00000251680, ENSG00000249312, SLC22A4, ENSG00000197536, ENSG00000283782, IL4, CCNI2, SOWAHA, LINC01843, AC106791.2, ENSG00000287067, FAM13B, ENSG00000246323, KDM3B,
SPATA24, CXXC5, CXXC5-AS1, NRG2, ANKHD1-DT, PCDHA12, ENSG00000278915, RELL2, ENSG00000277968, SPRY4, LINC01844, FGF1, RPL35AP17, ENSG00000239602, AC116312.1, HMGXB3, TIGD6, CSF1R, ARSI, ENSG00000254333, NDST1, DCTN4, ANXA6, AC008641.1, CLMAT3,
SPARC, LINC01470, HAVCR2, RNF145, PWWP2A, C1QTNF2, HMMR, NUDCD2, MAT2B, AC091820.2, KCNIP1, LOC105377724, LOC105377727, DUSP1, LOC105377730, ENSG00000289170, RPL26L1, RPL26L1-AS1, FGFR4, RAB24, PRELID1, MAML1, SQSTM1, MGAT1, ENSG00000280161,
ZFP62, ENSG00000250900, TRIM41, MIR4638, DUSP22, AL033381.1, PXDC1, KU-MEL-3, CDYL, FARS2, LYRM4, F13A1, RREB1, AL139095.5, TFAP2A, ENSG00000183674, ENSG00000229401, TMEM14C, AL445430.2, HIVEP1, GFOD1, RNF182, ENSG00000287626, MYLIP, ENSG00000272269,
NUP153, DEK, ID4, MBOAT1, ENSG00000227803, C6orf62, LINC02828, H2AC6, H2BC4, ENSG00000291336, H2BC5, ENSG00000289117, ENSG00000291338, H2AC7, H2BC7, ENSG00000282988, H3C6, H3C9P, LINC00240, ENSG00000287966, ZNF184, AL021918.5, H1-5, ZNF165, AL121944.1,
ENSG00000226314, SCAND3-AS1, ENSG00000290479, AL645939.4, AL645939.5, POLR1H, POLR1HASP, ENSG00000278773, PAIP1P1, HCG20, PSORS1C1, MICA, MICB, MICB-DT, PRRC2A, ENSG00000289375, CSNK2B, GPANK1, ENSG00000263020, HSPA1A, HSPA1L, C2, EHMT2, WHR1, DXO,
FKBPL, PBX2, GPSM3, HLA-DMA, ENSG00000248993, COL11A2, ZBTB22, KIFC1, ENSG00000273870, PPARD, TEAD3, LINC03135, ENSG00000288747, KCTD20, PXT1, RNF8, ZFAND3, ZFAND3-DT, NFYA, MDFI, TAF8, C6orf132, YIPF3, POLR1C, XPO5,
POLH, MAD2L1BP, GTPBP2, AL136131.2, SLC35B2, CDC5L, NUDT19P4, RUNX2, CYP39A1, SLC25A27, RN7SK, ELOVL5, HMGCLL1, BEND6, KHDC1, ENSG00000226840, EEF1A1, SLC17A5, IBTK, PGM3, RWDD2A, CEP162, LINC02535, SLC35A1, ORC3,
RARS2, AKIRIN2, RNGTT, ENSG00000280277, ENSG00000289931, PNRC1, MDN1, ENSG00000226455, MTCYBP36, MMS22L, TSTD3P, PRDM1, OSTM1-AS1, SESN1, CEP57L1, TUBE1, FAM229B, LOC124901497, TSPYL1, DCBLD1, NUS1, ENSG00000289372, SERINC1, ENSG00000279114, SMPDL3A,
NKAIN2, TPD52L1, NCOA7, ENSG00000226149, MIR548AJ1, ENSG00000280155, MAP7, AIG1, SASH1, GINM1, PPP1R14C, ENSG00000220347, ZDHHC14, AL117344.2, RSPH3, TAGAP-AS1, MAP3K4-AS1, AGPAT4, LOC124901457, AL606970.5, LOC105375118, CYP2W1, ELFN1, LOC107986760, ENSG00000244167,
AHR, Metazoa_SRP, AC010082.1, AC003986.2, ENSG00000223866, CDCA7L, RAPGEF5, IL6-AS1, MALSU1, IGF2BP3, GSDME, OSBPL3, SPMIP4, ENSG00000289053, EVX1, AC004080.1, PRR15, ENSG00000223813, AC007036.2, ENSG00000281039, KBTBD2, LOC105375233, ELMO1, INHBA, COA1,
PGAM2, AC017116.1, MIR4657, PKD1L1-AS1, SEC61G, SEC61G-DT, VOPP1, ENSG00000205596, ENSG00000290090, RABGEF1P1, SBDSP1, ABHD11, CLDN3, CLDN4, ELN, PTPN12, LOC101927269, CROT, TP53TG1, ENSG00000273623, ENSG00000276185, AC079760.1, TMBIM7P, SEM1, BRI3,
PDAP1, BUD31, ZNF394, ZNF655, ENSG00000272647, AP4M1, PCOLCE, PCOLCE-AS1, VGF, MOGAT3, PRKRIP1, FBXL13, ARMC10, NAPEPLD, SLC26A5, EFCAB10, ENSG00000243193, CBLL1, CBLL1-AS1, DLD, CAV2, CAV1, WNT2, ENSG00000234001, FAM3C,
AASS, ENSG00000234418, IQUB, NDUFA5, POT1, SND1, ENSG00000240790, ENSG00000292309, RBM28, RNU7-27P, CPA4, LINC00513, RPL27P11, LOC101928782, AGBL3, CNOT4, NUP205, RNU6-1154P, LUC7L2, AC083880.1, KDM7A, KDM7A-DT, SLC37A3, ENSG00000240677, OR9A4,
AC073314.1, ZNF775, CDK5, SLC4A2, GBX1, SMARCD3, AC005486.1, GALNT11, SHH, ENSG00000289418, ARHGEF10, LOC105379224, ENSG00000248538, CTSB, ENSG00000289145, SLC7A2, MTUS1, MTUS1-DT, ENSG00000270255, SH2D4A, INTS10, AC105046.2, TNFRSF10C, AC090150.2, AC108449.3,
KIF13B, LOC107986935, RBPMS, PURG, WRN, RNF122, DUSP26, AC124067.4, NSD3, AC087623.2, AC067817.1, ANK1, ENSG00000289514, AC103843.1, SPIDR, ENSG00000287959, MCM4, ENSG00000289275, ENSG00000253455, ENSG00000253702, ALKAL1, AC022034.4, XKR4, RN7SL798P, CHD7,
CLVS1, LOC105375875, ENSG00000272192, RRS1, RRS1-DT, SGK3, C8orf34-AS1, LACTB2, XKR9, ENSG00000285579, ENSG00000253784, RPL7, RNU6-1300P, JPH1, GDAP1, AC103952.1, ENSG00000253777, CRISPLD1, HNF4G, ZFHX4, PEX2, ENSG00000288756, ZC2HC1A, ENSG00000286675, RMDN1,
TMEM64, LOC105375635, TRIQK, CIBAR1, CIBAR1-DT, GEM, NDUFAF6, CCNE2, CFAP418, CFAP418-AS1, YWHAZ, ENSG00000251003, RSPO2, EBAG9, ENSG00000248050, ENSG00000253434, EXT1, LINC02855, SACK1A, C8orf76, TMEM65, RNF139, RNF139-DT, MTSS1, SQLE,
SQLE-DT, TRIB1, ENSG00000253111, LOC105375750, AC083843.2, ENSG00000289405, ENSG00000289741, SLC45A4, LOC124900270, JRK, ENSG00000253196, MAFA, SACK1H, IQANK1, MIR4664, PLEC, TONSL, ARHGAP39, ZNF34, C8orf33, DOCK8, RNU6-1327P, PLPP6, CDC37L1, CDC37L1-DT,
UHRF2, PTPRD, NFIB, RNU6-559P, BNC2-AS1, CDKN2A, CDKN2B-AS1, AL449423.1, IFT74, PLAA, AL589642.2, RNA5SP282, MYORG, IL11RA, CREB3, MIR6853, SPAG8, TMEM8B, SPAAR, ENSG00000288571, AL512604.3, EBLN3P, MAMDC2, LOC101927234, ENSG00000270954,
PCA3, CEP78, ENSG00000289440, PSAT1, ISCA1, CTSL, SPIN1, LOC124902204, MIR4289, CENPP, PHF2, AL161729.3, NANS, TGFBR1, ENSG00000234502, SMC2, SVEP1, ENSG00000271631, FKBP15, SLC31A1, ALAD, KIF12, WHRN, PSMD5, PHF19,
GSN, AL513122.2, STOM, LOC102723324, DAB2IP, NEK6, RPL35, ARPC5L, SCAI, ZNF79, PIP5KL1, URM1, PKN3, ENDOG, PTPA, AL161785.2, AL158207.2, FNBP1, AL136141.1, ENSG00000236658, GTF3C4, DDX31, CACFD1, FAM163B, RNU6ATAC,
LINC02247, LOC124902301, OLFM1, MRPS2, PIERCE1, CAMSAP1, ENSG00000238058, LINC02846, PMPCA, ENTR1, PTGDS, ENSG00000284341, NRARP, EHMT1, ARRDC1-AS1, MT-TF, MT-RNR1, PLCXD1, SLC25A6, MID1, TMSB4X, ACE2, ACE2-DT, CLTRN, ENSG00000285602,
CA5BP1, CA5B, SYAP1, SCML1, PTCHD1, DMD, BCOR, MIR222, ARAF, ENSG00000289890, UXT, UXT-AS1, FTSJ1, AC115618.2, ENSG00000279528, WDR13, SLC35A2, TFE3, WNK3, DLG3, ZMYM3, NONO, XIST, PGK1, CHM,
FAM133A, NAP1L3, CENPI, ARMCX5, ARMCX5-GPRASP2, NRK, RTL9, PLS3, THOC2, MEMO1P4, UTP14A, FRMD7, LINC02243, MAP7D3, VGLL1, BGN, HAUS7, L1CAM, MECP2, SLC10A3, SAMD11, AL645608.1, ACAP3, PUSL1, ATAD3A,
SSU72, SSU72-AS1, NADK, ENSG00000238164, ENSG00000225931, PRDM16-DT, MIR551A, TPRG1L, AL513320.1, LINC01777, KCNAB2, ICMT, ENSG00000232663, CA6, PGAM1P11, PEX14, RNU5E-1, AL021155.5, PDPN, PRDM2, EFHD2, TMEM82, SPEN, SPEN-AS1, AL109627.1,
MFAP2, PADI6, ENSG00000236648, ENSG00000280222, TMCO4, CDA, PINK1, KIF17, SH2D5, AL663074.1, EIF4G3, ALPL, HNRNPR, ZNF436, ZNF436-AS1, TCEA3, ID3, IL22RA1, IFNLR1, NCMAP, ENSG00000264443, ENSG00000285823, SYF2, AL031432.4, MAN1C1,
PDIK1L, CRYBG2, AL512408.1, GPATCH3, RPL18AP5, GPR3, AHDC1, IFI6, AL353622.2, SESN2, TRNAU1AP, SNORA44, SNORA61, OPRD1, MATN1, ENSG00000215900, SERINC2, ENSG00000284543, HCRTR1, ENSG00000235790, TXLNA, EIF3I, MARCKSL1, BSDC1, NHSL3,
FNDC5, AL031602.2, RNF19B, C1orf94, GJB3, AL121988.1, SFPQ, TFAP2E, CLSPN, AGO4, AGO1, THRAP3, DNALI1, ENSG00000237749, MIR3659, ENSG00000238063, NDUFS5, PABPC4, SNORA55, NT5C1A, LINC02811, ENSG00000228477, CAP1, ZMPSTE24, ENSG00000259943,
ZNF684, ENSG00000236505, RIMS3, AC119677.1, SCMH1, SCMH1-DT, AC093151.8, CCDC30, PPIH, P3H1, C1orf50, ENSG00000283580, SLC2A1, SLC2A1-DT, MIR6734, MED8, SZT2, HYI, B4GALT2, ERI3, RNU6-369P, RNF220, ENSG00000229815, ZSWIM5, MUTYH,
TESK2, ENSG00000288208, PRDX1, GPBP1L1, TMEM69, LRRC41, UQCRH, FAAH, CYP4X1, LINC00853, ENSG00000225506, STIL, ATP6V0E1P4, LINC01738, ELAVL4, LINC02808, DMRTA2, AL049637.2, RPL9P12, CC2D1B, AL513218.2, SHISAL2A, PODN, CPT2, GLIS1,
CDCP2, SSBP3, LINC02784, ACOT11, DHCR24, ENSG00000199831, AL603840.1, LINC01755, FYB2, ENSG00000290013, C1orf87, ENSG00000238242, L1TD1, KANK4, RPSAP65, ALG6, UBE2U, DNAJC6, LEPR, DYNLT5, RNU6-387P, SERBP1, COX6B1P7, ELOCP18, DEPDC1-AS2,
AL117353.1, PTGER3, ZRANB2, ZRANB2-DT, ERICH3, LHX8, AC099786.1, MSH4, AC092813.2, RNU7-8P, ENSG00000213560, RNA5SP22, ENSG00000233333, RPL7P10, AC117944.1, ENSG00000233008, MIR4423, BCL10, ENSG00000223653, CLCA4-AS1, HS2ST1, ENSG00000267561, LINC01140, ENSG00000284637, AC099063.1,
LRRC8D, ENSG00000229067, TGFBR3, MTF2, TMED5, CCDC18, MIR760, AL049796.1, LOC124905716, ABCD3, AC118469.2, ENSG00000235501, TLCD4-RWDD3, DPYD-AS1, MIR137HG, MIR137, MIR2682, PLPPR5, PLPPR5-AS1, FRRS1, SLC35A3, AC118553.1, ENSG00000283761, SLC71A1, ENSG00000288826,
AC099670.3, S1PR1, ENSG00000225938, OLFM3, AMIGO1, AL355310.1, ENSG00000235045, ENSG00000224927, STRIP1, LINC01397, SLC16A4, CEPT1, DRAM2, CHI3L2, CHIAP1, CIMAP3, RNU6-151P, KRT18P57, KCND3-AS1, KCND3, RNU7-70P, PPM1J, DCLRE1B, AP4B1, AL591742.2,
ENSG00000225650, ENSG00000236480, DENND2C, NRAS, SLC22A15, AL136376.1, LINC01762, PTGFRN, AL157904.1, ENSG00000279513, RNU1-75P, ENSG00000187481, PHGDH, ZNF697, RNVU1-2A, RNVU1-14, AC245014.3, CD160, ENSG00000244619, ENSG00000287978, RNVU1-22, RNVU1-21, MIR5087, PLEKHO1, CA14,
AC242988.1, CTSS, ARNT, CTXND2, ENSG00000229357, RNU6-884P, CDC42SE1, LYSMD1, ENSG00000163156, AL391069.1, RFX5, SELENBP1, MIR554, SNX27, TDRKH, TDRKH-AS1, RORC, C2CD4D, AL450992.1, SPRR3, S100A5, S100A4, CHTOP, ENSG00000271853, AL162258.2,
INTS3, MIR5698, IL6R, IL6R-AS1, TDRD10, SHE, ADAR, KCNN3, SHC1, SLC50A1, MTX1, GBA1, SCAMP3, ARHGEF2, ARHGEF2-AS2, RAB25, PAQR6, TMEM79, MIR9-1HG, AL365181.1, BCAN, CRABP2, AL590666.1, ETV3L, CADM3,
DUSP23, ENSG00000287040, LINC01133, AL121987.1, KCNJ10, DCAF8-DT, VANGL2, NDUFS2, MPZ, ENSG00000289141, MIR4654, ENSG00000285636, UQCRBP2, DDR2, NUF2, ENSG00000225122, ENSG00000225719, PBX1, PRELID1P7, AL356441.1, UCK2, TMCO1, RPS17P6, LINC01363, AL359962.1,
MPC2, DCAF6, ENSG00000288139, GORAB, ENSG00000231424, MYOCOS, MIR199A2, ENSG00000230630, ENSG00000260990, ENSG00000224968, CLEC20A, AXDND1, ENSG00000236539, TDRD5, TOR1AIP1, AL353708.3, RGS16, LAMC1, ENSG00000289732, RGL1, ARPC5, AL078645.1, LOC100129573, NIBAN1, PDC-AS1,
LINC01036, ENSG00000274702, AL691515.2, ENSG00000236025, RGS1, ENSG00000228687, CDC73, CFH, ENSG00000289697, ENSG00000237861, NEK7, ENSG00000229989, KIF14, ENSG00000223396, NAV1, ENSG00000235121, ENSG00000232296, LGR6, RNU6-89P, ENSG00000234775, ENSG00000224671, SNRPE, ETNK2, ERLNC1, GOLT1A,
LINC00628, ENSG00000226330, LRRN2, NFASC, AC096675.1, CNTN2, DSTYK, TMCC2, LEMD1, LEMD1-DT, RHEX, PFKFB2, YOD1, CR1, CD46, ENSG00000203709, AL606753.2, LINC01717, ENSG00000287046, ENSG00000231648, MIR205, TRAF3IP3, AC105275.2, NTRAS, NEK2,
NEK2-DT, PPP2R5A, AC092803.1, AC092803.4, ATF3, BATF3, AL606537.1, KCNK2, USH2A, RRP15, TGFB2-OT1, LINC02869, AC096642.1, ENSG00000228536, BPNT1, LINC02257, MIA3, RN7SKP49, RNU6-1008P, NVL, DNAH14, LBR, ENAH, ENSG00000289602, TMEM63A,
MIR6741, H3-3A, MIXL1, AL627308.3, RPS18P3, RHOU, LINC02815, ACTA1, URB2, TAF5L, PGBD5, LOC124904544, RN7SL837P, ENSG00000229595, ENSG00000287450, ENSG00000224436, RN7SL299P, LINC01354, ENSG00000288760, AL161640.1, ENSG00000282097, LINC01132, LINC02961, ENSG00000286263, LNCATV,
ENSG00000258082, AL139161.1, RPL35P1, LINC01139, AL359551.1, CHRM3, ENSG00000238085, ENSG00000224727, AKT3, AL590483.1, ADSS2, CATSPERE, DESI2, HNRNPU, BX323046.1, DRC8, ENSG00000272195, SMYD3-AS1, SMYD3, LINC02897, ENSG00000290683, OR11L1, MIR5699, LARP4B, IDI1,
AL392083.1, AL513304.1, ENSG00000289427, AL357833.1, KLF6, MIR6078, ENSG00000233117, ENSG00000240180, FBH1, ANKRD16, ENSG00000232807, IL15RA, PRKCQ, PRKCQ-AS1, SFMBT2, ENSG00000230121, ITIH5, GATA3, CELF2, USP6NL, ECHDC3, MIR548Q, ENSG00000228330, AL157392.4, ENSG00000229751,
LOC105376429, CDNF, HSPA14, MSANTD7, ITGA8, VIM-AS1, STAM, STAM-DT, AC069023.1, ENSG00000235020, ARL5B, PLXDC2, SKIDA1, MLLT10, BMI1, LOC124902392, ENSG00000277563, ENKUR, RNU6-632P, ACBD5, AL160291.1, LRRC37A6P, MIR604, RNU6-908P, LOC124902403,
ENSG00000288874, DNM1P17, LOC105376479, ZNF438, LOC124906892, ENSG00000286694, ENSG00000289412, KIF5B, MTND4LP11, ENSG00000229878, RN7SL847P, PARD3, AL392046.1, AL117336.1, CCNY, ENSG00000271335, FZD8, MIR4683, ENSG00000287528, RPL7P37, CCNYL2, BMS1, CSGALNACT2, CSGALNACT2-DT, RASGEF1A,
ENSG00000230555, ZNF239, ENSG00000226808, DEPP1, ZNF22-AS1, ZNF22, AL358394.1, NCOA4, GPRIN2, ENSG00000279822, TMEM273, C10orf71, ENSG00000236208, CHAT, SLC18A3, AC069547.2, SGMS1, PRKG1, AC022537.1, MBL2, PCDH15, ENSG00000289158, IPMK, ENSG00000183055, ENSG00000233643

Transcription factor: TEAD4 (TEA domain transcription factor 4)
